# PMC3241725__F2

Organism: Homo sapiens
Source: Harmonizome dataset PFOCR Pathway Figure Associations 2024
Set type: pathway
Association: protein-pathway associations extracted from figures in published literature
Measurement: association by literature curation

Bacterial manipulation of mitochondrial cell death pathways (Pathway Figure Optical Character Recognition, )

Genes (10):
BCL2 BAX BAD CRK CASP3 CASP9 EGFR BNIP3 SDHA GRB2

Study: PMC3241725
Link: https://pfocr.wikipathways.org/figures/PMC3241725__F2.html
